FAM98A
Homo sapiens, miEAA, miRTarBase mature

microRNAs (18):
- hsa-miR-93-3p
- hsa-miR-1184
- hsa-miR-6791-3p
- hsa-miR-3942-5p
- hsa-miR-4703-5p
- hsa-miR-107
- hsa-miR-423-5p
- hsa-miR-17-3p
- hsa-miR-103a-3p
- hsa-miR-615-3p
- hsa-miR-142-3p
- hsa-miR-6738-3p
- hsa-miR-1205
- hsa-miR-3158-5p
- hsa-miR-4512
- hsa-miR-26b-5p
- hsa-miR-544a
- hsa-miR-6829-3p
